Organism: Homo sapiens
Source: miEAA, miRWalk GO mature

microRNAs (1):
- hsa-miR-335-5p

microRNA set: GO0006032 chitin catabolic process
